Organism: Gallus gallus
Source: Gene Ontology annotations
Aspect: biological process
Evidence codes: IEA electronic annotation

Genes annotated directly (1):
- ANK2 (ankyrin 2): involved in, IEA

Further genes annotated to more specific terms (2):
- CACNA1D (calcium voltage-gated channel subunit alpha1 D)
- HCN4 (hyperpolarization activated cyclic nucleotide gated potassium channel 4)

GO term: SA node cell to atrial cardiac muscle cell communication
The process that mediates interactions between an SA node cardiomyocyte and its surroundings that contributes to the process of the SA node cardiomyocyte communicating with an atrial cardiomyocyte in cardiac conduction. Encompasses interactions such as signaling or attachment between one cell and another cell, between a cell and an extracellular matrix, or between a cell and any other aspect of its environment.
Identifier: GO:0086070
Synonyms: SA node cardiac muscle cell to atrial cardiac muscle cell communication; SA node cardiomyocyte to atrial cardiomyocyte communication; SAN cardiomyocyte to atrial cardiomyocyte communication; sinoatrial node cardiomyocyte to atrial cardiomyocyte communication
Parent terms: is a cell communication involved in cardiac conduction
Child terms with annotated genes: SA node cell to atrial cardiac muscle cell signaling (2)
